# cGMP transport

Organism: Rattus norvegicus
Source: Gene Ontology annotations
Aspect: biological process
Evidence codes: ISO sequence orthology

The directed movement of cyclic GMP (cGMP), into, out of or within a cell.

Genes annotated directly (1):
- Abcc5 (ATP binding cassette subfamily C member 5): involved in, ISO

Identifier: GO:0070731
Synonyms: cyclic GMP transport
Parent terms: is a guanine nucleotide transport; is a purine ribonucleotide transport; is a cyclic nucleotide transport
